Organism: Homo sapiens
Source: miEAA, miRPathDB GO Biological process mature

microRNAs (38):
hsa-miR-1-3p hsa-miR-101-3p hsa-miR-125a-5p hsa-miR-125b-5p hsa-miR-126-3p hsa-miR-128-3p hsa-miR-133b hsa-miR-138-5p hsa-miR-140-5p hsa-miR-141-3p hsa-miR-144-3p hsa-miR-145-5p hsa-miR-146a-5p hsa-miR-146b-5p hsa-miR-152-3p hsa-miR-181a-5p hsa-miR-185-5p hsa-miR-199a-3p hsa-miR-199a-5p hsa-miR-200a-3p hsa-miR-200b-3p hsa-miR-200c-3p hsa-miR-203a-3p hsa-miR-205-5p hsa-miR-21-5p
hsa-miR-214-3p hsa-miR-29a-3p hsa-miR-29b-3p hsa-miR-320c hsa-miR-34a-5p hsa-miR-429 hsa-miR-451a hsa-miR-487b-3p hsa-miR-494-3p hsa-miR-585-3p hsa-miR-892b hsa-miR-9-3p hsa-miR-9-5p

microRNA set: positive regulation of MAPK cascade
